3'-O-(4-benzoyl)benzoyladenosine 5'-triphosphate
Homo sapiens, Harmonizome dataset CTD Gene-Chemical Interactions

Link: http://ctdbase.org/detail.go?type=chem&acc=C033901
Set type: chemical
Association: gene-chemical associations by manual literature curation
Measurement: association by literature curation

Genes (8):
- CASP3 (caspase 3)
- MAPK1 (mitogen-activated protein kinase 1)
- MAPK3 (mitogen-activated protein kinase 3)
- PARP1 (poly(ADP-ribose) polymerase 1)
- IL1B (interleukin 1 beta)
- P2RX7 (purinergic receptor P2X 7)
- PANX1 (pannexin 1)
- IL2 (interleukin 2)
